ODF4 (Homo sapiens): relations recorded in curated interaction databases

ODF4 interacts with ACTBL2 (IntAct/BioGRID) [PMID 28514442, 33961781]; APP (BioGRID) [PMID 21832049]; ATP12A (IntAct/BioGRID) [PMID 28514442, 33961781]; CACNG1 (IntAct/BioGRID) [PMID 32296183]; CD9 (IntAct/BioGRID) [PMID 32296183]; CDIPT (IntAct/BioGRID) [PMID 32296183]; CLPTM1 (IntAct/BioGRID) [PMID 28514442]; CNIH3 (IntAct/BioGRID) [PMID 32296183]; DEFB103A (IntAct/BioGRID) [PMID 32296183]; DEFB103B (IntAct/BioGRID) [PMID 32296183]; EBP (IntAct/BioGRID) [PMID 32296183]; LAPTM4B (IntAct/BioGRID) [PMID 32296183]; MARCHF5 (IntAct/BioGRID) [PMID 32296183]; MEOX2 (BioGRID) [PMID 32296183]; MS4A13 (IntAct/BioGRID) [PMID 32296183]; NINJ2 (IntAct/BioGRID) [PMID 32296183]; RUSF1 (IntAct/BioGRID) [PMID 32296183]; SACM1L (IntAct/BioGRID) [PMID 32296183]; SLC25A46 (IntAct/BioGRID) [PMID 32296183]; SLC38A7 (IntAct/BioGRID) [PMID 32296183]; TMBIM6 (IntAct/BioGRID) [PMID 28514442, 32296183, 33961781]; TMEM119 (BioGRID) [PMID 32296183]; TMEM239 (IntAct/BioGRID) [PMID 32296183]; TOMM6 (IntAct/BioGRID) [PMID 32296183]; TRARG1 (BioGRID) [PMID 32296183].
ODF4 interacts with YIPF6 (IntAct/BioGRID) [PMID 32296183].